Organism: Mus musculus
Source: miEAA, GO Annotations indirect mature

microRNAs (25):
mmu-let-7b-5p, mmu-miR-129-5p, mmu-miR-136-5p, mmu-miR-149-5p, mmu-miR-181a-5p, mmu-miR-1896, mmu-miR-2136, mmu-miR-297a-5p, mmu-miR-3064-5p, mmu-miR-3085-3p, mmu-miR-3087-3p, mmu-miR-3108-5p, mmu-miR-320-3p, mmu-miR-324-3p, mmu-miR-329-3p, mmu-miR-3470b, mmu-miR-362-3p, mmu-miR-377-3p, mmu-miR-465a-5p, mmu-miR-465b-5p, mmu-miR-465c-5p, mmu-miR-590-3p, mmu-miR-669a-3-3p, mmu-miR-669a-3p, mmu-miR-669o-3p

microRNA set: CRD-mediated mRNA stabilization (GO:0070934)
